# ikb-1

Organism: Caenorhabditis elegans
Source: WormEnrichr library PPI Hubs BioGRID 2018
Set type: interaction partners of the named gene

Genes (17):
- aco-1 (Cytoplasmic aconitate hydratase)
- bath-41 (BTB and MATH domain-containing protein 41)
- csn-5 (COP9 signalosome complex subunit 5)
- F52C6.2 (Ubiquitin-like domain-containing protein)
- ikb-1 (Death domain-containing protein)
- meg-4 (J domain-containing protein)
- mrt-2 (Cell cycle checkpoint protein RAD1 homolog mrt-2)
- nhl-1 (RING finger protein nhl-1;RING-type domain-containing protein)
- psf-1 (putative DNA replication complex GINS protein PSF1)
- R02F2.5 (Prion-like-(Q/N-rich)-domain-bearing protein)
- srx-90 (G-protein coupled receptors family 1 profile domain-containing protein)
- T04F8.7 (SH3 domain-containing protein)
- ubq-1 (Ubiquitin-related)
- vacl-14 (Protein VAC14 homolog)
- vha-15 (putative V-type proton ATPase subunit H 2)
- Y39B6A.1 (Histidine-rich glycoprotein-like)
- ZK1055.7 (Protein F37C4.5)
